Organism: Rattus norvegicus
Source: Alliance of Genome Resources disease annotations
Evidence codes: IEA electronic annotation

Associated genes (8):
- Fkrp (fukutin related protein): implicated via orthology, IEA based on Fkrp (Mmu), fkrp (Dre)
- Fktn (fukutin): implicated via orthology, IEA based on Fktn (Mmu)
- Dag1 (dystroglycan 1): implicated via orthology, IEA based on dag1 (Dre)
- Inpp5k (inositol polyphosphate-5-phosphatase K): implicated via orthology, IEA based on inpp5ka (Dre)
- Large1 (LARGE xylosyl- and glucuronyltransferase 1): implicated via orthology, IEA based on Large1 (Mmu)
- Pomgnt1 (protein O-linked mannose N-acetylglucosaminyltransferase 1 (beta 1,2-)): implicated via orthology, IEA based on Pomgnt1 (Mmu)
- B4gat1 (beta-1,4-glucuronyltransferase 1): implicated via orthology, IEA based on B4gat1 (Mmu)
- Pomt1 (protein-O-mannosyltransferase 1): implicated via orthology, IEA based on POMT1 (Hsa), Pomt1 (Mmu)

Disease: muscular dystrophy-dystroglycanopathy type B1
A congenital muscular dystrophy characterized by muscle weakness, cognitive impairment and brain abnormalities and has material basis in mutation to the POMT1 gene that encodes O-mannosyltransferase.
Identifier: DOID:0050588
Synonyms: CMD due to dystroglycanopathy; congenital muscular dystrophy-dystroglycanopathy with impaired intellectual development, type B1; congenital muscular dystrophy, POMT1-related; MDDGB1; MUSCULAR DYSTROPHY-DYSTROGLYCANOPATHY (CONGENITAL WITH IMPAIRED INTELLECTUAL DEVELOPMENT), TYPE B, 1; muscular dystrophy-dystroglycanopathy (congenital with impaired intellectual impairment), type B, 1
Parent terms: is a autosomal recessive disease; is a muscular dystrophy-dystroglycanopathy type B; is a intellectual disability
